Set: Testis Male 40-49
Species: Homo sapiens
Database: Enrichr library GTEx Tissues V8 2023
Set type: genes expressed above or below average in a tissue or tissue sample
Resource: https://gtexportal.org/home/

Up-regulated or higher (100):
- FAM47A (family with sequence similarity 47 member A)
- DDX4 (DEAD-box helicase 4)
- CTCFL (CCCTC-binding factor like)
- MAGEA11 (MAGE family member A11)
- TPPP2 (tubulin polymerization promoting protein family member 2)
- FOXR1 (forkhead box R1)
- MAGEA3 (MAGE family member A3)
- SLC22A14 (solute carrier family 22 member 14)
- GAPDHS (glyceraldehyde-3-phosphate dehydrogenase, spermatogenic)
- DMRT1 (doublesex and mab-3 related transcription factor 1)
- TRIM60 (tripartite motif containing 60)
- SMIM21 (small integral membrane protein 21)
- BEND2 (BEN domain containing 2)
- C19orf84 (chromosome 19 open reading frame 84)
- TRPC5OS (TRPC5 opposite strand)
- ZNF280B (zinc finger protein 280B)
- DMRTB1 (DMRT like family B with proline rich C-terminal 1)
- TSPYL6 (TSPY like 6)
- SYCP3 (synaptonemal complex protein 3)
- DCAF12L1 (DDB1 and CUL4 associated factor 12 like 1)
- MAGEA12 (MAGE family member A12)
- LYZL4 (lysozyme like 4)
- TKTL1 (transketolase like 1)
- MAGEA1 (MAGE family member A1)
- DPPA2 (developmental pluripotency associated 2)
- NAA11 (N-alpha-acetyltransferase 11, NatA catalytic subunit)
- MAGEB4 (MAGE family member B4)
- REDIC1 (regulator of DNA class I crossover intermediates 1)
- MAGEB2 (MAGE family member B2)
- DDX53 (DEAD-box helicase 53)
- CCER1 (coiled-coil glutamate rich protein 1)
- MEX3B (mex-3 RNA binding family member B)
- SSX3 (SSX family member 3)
- RFPL3 (ret finger protein like 3)
- FATE1 (fetal and adult testis expressed 1)
- MAGEB1 (MAGE family member B1)
- SPO11 (SPO11 initiator of meiotic double strand breaks)
- MAGEC2 (MAGE family member C2)
- DCAF4L1 (DDB1 and CUL4 associated factor 4 like 1)
- CCDC116 (coiled-coil domain containing 116)
- SOX30 (SRY-box transcription factor 30)
- DCAF4L2 (DDB1 and CUL4 associated factor 4 like 2)
- RBMXL3 (RBMX like 3)
- MAGEA6 (MAGE family member A6)
- RAD51AP2 (RAD51 associated protein 2)
- MAGEB16 (MAGE family member B16)
- SPATA32 (spermatogenesis associated 32)
- GAGE1 (G antigen 1)
- ACTL7B (actin like 7B)
- TPTE (transmembrane phosphatase with tensin homology)
- BTBD18 (BTB domain containing 18)
- MAGEA4 (MAGE family member A4)
- FAM47B (family with sequence similarity 47 member B)
- ZNF479 (zinc finger protein 479)
- PGBDF (plakoglobin binding and degradation factor)
- NLRP4 (NLR family pyrin domain containing 4)
- MAGEB3 (MAGE family member B3)
- PAGE2B (PAGE family member 2B)
- ZSCAN5A (zinc finger and SCAN domain containing 5A)
- PAGE5 (PAGE family member 5)
- TAF7L (TATA-box binding protein associated factor 7 like)
- FAM47C (family with sequence similarity 47 member C)
- GSC2 (goosecoid homeobox 2)
- NANOS2 (nanos C2HC-type zinc finger 2)
- MAGEC1 (MAGE family member C1)
- SMKR1 (small lysine rich protein 1)
- CABYR (calcium binding tyrosine phosphorylation regulated)
- SPATA31C1 (SPATA31 subfamily C member 1)
- SPACA4 (sperm acrosome associated 4)
- DCAF8L1 (DDB1 and CUL4 associated factor 8 like 1)
- CLPB (ClpB family mitochondrial disaggregase)
- FOXR2 (forkhead box R2)
- MAGEB6 (MAGE family member B6)
- FNDC11 (fibronectin type III domain containing 11)
- FBXO47 (F-box protein 47)
- ACRV1 (acrosomal vesicle protein 1)
- ESX1 (ESX homeobox 1)
- USP26 (ubiquitin specific peptidase 26)
- PRR23B (proline rich 23B)
- C18orf63 (chromosome 18 open reading frame 63)
- RHOXF2 (Rhox homeobox family member 2)
- PRAME (PRAME nuclear receptor transcriptional regulator)
- CT47B1 (cancer/testis antigen family 47 member B1)
- RBM46 (RNA binding motif protein 46)
- PASD1 (PAS domain containing repressor 1)
- TEX13D (TEX13 family member D)
- LUZP4 (leucine zipper protein 4)
- MAGEB10 (MAGE family member B10)
- MAGEA10 (MAGE family member A10)
- OR2J3 (olfactory receptor family 2 subfamily J member 3)
- DAZL (deleted in azoospermia like)
- TFDP3 (transcription factor Dp family member 3)
- DNAJB8 (DnaJ heat shock protein family (Hsp40) member B8)
- CRYGC (crystallin gamma C)
- TOPAZ1 (testis and ovary specific TOPAZ 1)
- TGIF2LY (TGFB induced factor homeobox 2 like Y-linked)
- ZFP42 (ZFP42 zinc finger protein)
- CCDC73 (coiled-coil domain containing 73)
- SMC1B (structural maintenance of chromosomes 1B)
- PRR23A (proline rich 23A)
